Transcription factor: AHDC1 (AT-hook DNA binding motif containing 1)
Species: Homo sapiens
Database: ChEA3 tissue library, other lower GI
Content: genes co-expressed with the factor in samples of this tissue

Co-expressed genes (300):
NXN EFEMP2 PRKACA SOX12 NUMBL MARVELD1 ADAMTS7 PTMS RTL8C TSPAN9 DBN1 MXD4 GPC1 OAF ZNF362 LRP3 MEIS3 PCDHGC3 SERPINH1 BMP1 EBF4 OLFML3 P3H3 PLD3 OSBPL5
AEBP1 BCORL1 GPSM1 BOK AP2A1 SLC39A13 CD248 TGFB1I1 FSCN1 ZYX CYB5R3 ISLR CLIP3 NCKAP5L BIN1 DLGAP4 NCOR2 NLGN2 RAB34 GNL1 PLPPR2 EHD2 HIC1 MXRA8 CBX6
PDLIM7 B4GALNT4 TCF7L1 SYDE1 SCARF2 PACS1 RTL5 PCGF2 RARG SH3GL1 LY6E TRIP6 SGSH CD99 SMO FGD1 NRXN2 NOTCH3 OBSL1 KIF26A THY1 PRCC ULK1 EFS PIANP
MAGED4B NRSN2 CDC42EP1 COL1A1 PLOD1 LTBP3 APBB1 KCTD17 CIZ1 TCF3 NFATC4 PALM PTH1R MFAP2 TNFSF12 CD276 NAB2 RASL12 CDK4 CD99L2 ZNF703 STMN3 TAB1 NDN ARHGAP1
FBXO17 PCOLCE PTPN23 SSBP3 CDIP1 LRRC8A SIX5 B4GALT2 LTBP4 APEX1 ZNF580 SSBP4 MAGED1 F10 TEAD2 ADGRL1 SORBS3 OTUD5 CIC MARK4 DAPK3 BTBD2 GYPC GNAI2 CHST14
MFGE8 CHPF2 TMEM119 RAB3IL1 VEGFB CCDC106 EFNB3 FBLN1 PCBP4 BGN ATN1 MAGED2 DLG4 C11orf68 PDE4A ADRA2C TMEM198B SMPD4 MLF2 CCDC8 COPZ2 GRINA LRPAP1 IGFBP2 CHERP
MARCKSL1 ANKRD13B GAA PACSIN3 ZDHHC8 FKBP10 IQSEC1 CNP SCYL1 DAGLA P4HA2 ADGRA2 CMTM3 ZNF358 WIZ MRGPRF IRF2BP1 IFFO1 ECM1 RNF187 TMEM8B NRBP1 AP2M1 OSR2 SCAF1
SMARCB1 LMF2 B3GNT9 ZCCHC24 PDLIM1 PRKCSH SMARCD3 CRTC1 PKN1 PTK7 GIT1 TBKBP1 CACNB3 KLHDC8B POMGNT2 FZD2 EIF3F LHPP DTX3 EMP3 SCARA3 PCED1A RIPOR1 SNHG32 CNOT3
SLC2A8 TBX2 CCDC97 DDAH2 MAPK12 AGPAT1 ERF PDLIM4 NT5DC2 MRC2 SLC44A2 EVA1B FAM53B SSC5D SF3A2 GLIS2 RUSC2 TEAD3 CDC42EP2 LOXL1 SYNGR1 PKIG DTX1 COLGALT1 AKT1S1
CDKN2C USP20 VASN PPP5C ATG9A TUBB6 RAB11B TMEM109 SERPINF1 SLC12A4 TSC22D4 USP11 CTSF ERI3 SAMD11 FOXL2 SLC2A4RG POLR2A MECP2 P3H1 KANK2 TMEM256-PLSCR3 OLFML2B DCTN1 RNPS1
LGALS3BP GDI1 ZNF853 STRA6 TUBG2 SETD1A SDC3 GTPBP6 SLC22A17 FBLIM1 EVI5L EEFSEC LYNX1 ZNF618 NACAD DGCR2 KDELR1 DPYSL4 UBXN6 DCTD TAFA5 SLC4A3 C1QTNF1 CALHM2 FHL3
ZNF385A NRM ARHGEF17 SPON2 ANGPTL2 CARM1 RARRES2 DAXX PPP1R14A TAF6 NSMF SIGMAR1 NELFB HSPA12B ATP1B2 PRAF2 RTN2 RCOR2 CCDC102A HAND2 COL6A1 DCTN2 NOC2L RBP1 CPZ
